Organism: Mus musculus
Source: miEAA, miRBase Seed family mature

microRNAs (1):
mmu-miR-6955-5p

microRNA set: GGGCCUC
